Elf2
Mus musculus, miEAA, miRTarBase mature

microRNAs (2):
mmu-miR-149-5p, mmu-miR-181a-5p
